# MCCC2

Organism: Homo sapiens
Source: Harmonizome dataset NURSA Protein-Protein Interactions
Set type: interacting protein
Association: protein-protein associations by co-occurrence of proteins in complexes recovered using IP-MS
Measurement: protein complex by immuno-precipitation followed by mass spectrometry

methylcrotonoyl-CoA carboxylase 2 (beta). This gene encodes the small subunit of 3-methylcrotonyl-CoA carboxylase. This enzyme functions as a heterodimer and catalyzes the carboxylation of 3-methylcrotonyl-CoA to form 3-methylglutaconyl-CoA. Mutations in this gene are associated with 3-Methylcrotonylglycinuria, an autosomal recessive disorder of leucine catabolism. [provided by RefSeq, Jul 2008] (NCBI Entrez Gene Database, 64087)

Genes (1):
- MCCC1 (methylcrotonyl-CoA carboxylase subunit 1)

Link: http://www.ncbi.nlm.nih.gov/gene/64087
